Organism: Rattus norvegicus
Source: Gene Ontology annotations
Aspect: biological process
Evidence codes: ISO sequence orthology

Genes annotated directly (1):
- Tet2 (tet methylcytosine dioxygenase 2): acts upstream of or within, ISO

GO term: chromosomal 5-methylcytosine DNA demethylation, oxidation pathway
An epigenetic cytosine DNA demethylation pathway that starts with the enzymatic oxidation of the 5-methylcytosine (5meC) to generate 5-hydroxymethylcytosine (5hmC), which successively converted to 5-formylcytosine (5fC) and 5-carboxylcytosine (5caC).  A DNA glycosylase (e. g. TDG) recognizes the  intermediate bases 5fC and 5caC and excises the modified base to initiate its replacement with unmethylated cytosine through base excision repair.
Identifier: GO:0141167
Parent terms: is a positive regulation of gene expression, epigenetic; is a chromosomal 5-methylcytosine DNA demethylation pathway
